Organism: Homo sapiens
Source: CellMarker 2.0
Tissue: Cerebrospinal fluid
Condition: normal

Marker genes (5):
- CCR7 (C-C motif chemokine receptor 7): experiment (PMID 33589541)
- CD45RA: experiment (PMID 33589541)
- CXCR5 (C-X-C motif chemokine receptor 5): experiment (PMID 33589541)
- IL2RA (interleukin 2 receptor subunit alpha): reported as CD25; experiment (PMID 33589541)
- TIGIT (T cell immunoreceptor with Ig and ITIM domains): experiment (PMID 33589541)

Cell type: Naive CD8+ T cell, Cerebrospinal fluid
Papers: Mass Cytometry of CSF Identifies an MS-Associated B-cell Population. Neurology(R) neuroimmunology & neuroinflammation 2021 (PMID 33589541)
